Disease: brain infarction
Species: Mus musculus
Database: Alliance of Genome Resources disease annotations
Description: A cerebrovascular disease that is characterized by tissue necrosis located in the brain, resulting from inadequate blood flow through the brain.
Identifier: DOID:3454
Synonyms: anterior cerebral circulation infarction; Anterior Circulation Brain Infarction; brain infarctions; Brain Venous Infarction; brain venous infarctions; posterior circulation brain infarction
Parent terms: is a stroke; is a brain ischemia; is a cerebrovascular disease
Child terms with annotated genes: cerebral infarction (236)
Evidence codes: IEA electronic annotation

Associated genes (52):
- Calcrl (calcitonin receptor-like): marker via orthology, IEA based on Calcrl (Rno)
- Kcnk6 (potassium inwardly-rectifying channel, subfamily K, member 6): marker via orthology, IEA based on Kcnk6 (Rno)
- Gpnmb (glycoprotein (transmembrane) nmb): marker via orthology, IEA based on Gpnmb (Rno)
- Htr2b (5-hydroxytryptamine (serotonin) receptor 2B): marker via orthology, IEA based on Htr2b (Rno)
- Cfhr4 (complement factor H-related 4): implicated via orthology, IEA based on CFH (Hsa)
- Cort (cortistatin): marker via orthology, IEA based on Cort (Rno)
- Dcx (doublecortin): marker via orthology, IEA based on Dcx (Rno)
- Adm (adrenomedullin): implicated via orthology, IEA based on ADM (Hsa)
- Ppp1r1b (protein phosphatase 1, regulatory inhibitor subunit 1B): marker via orthology, IEA based on Ppp1r1b (Rno)
- Arrb2 (arrestin, beta 2): marker via orthology, IEA based on Arrb2 (Rno)
- Cyp2r1 (cytochrome P450, family 2, subfamily r, polypeptide 1): implicated via orthology, IEA based on CYP2R1 (Hsa)
- Hmgb1 (high mobility group box 1): implicated via orthology, IEA based on Hmgb1 (Rno)
- Mdk (midkine): implicated via orthology, IEA based on Mdk (Rno)
- Mgp (matrix Gla protein): marker via orthology, IEA based on Mgp (Rno)
- Icam1 (intercellular adhesion molecule 1): marker via orthology, IEA based on ICAM1 (Hsa)
- Cd8a (CD8 subunit alpha): marker via orthology, IEA based on Cd8a (Rno)
- Nes (nestin): marker via orthology, IEA based on Nes (Rno)
- Aldh2 (aldehyde dehydrogenase 2, mitochondrial): implicated via orthology, IEA based on ALDH2 (Hsa)
- Hif1a (hypoxia inducible factor 1, alpha subunit): implicated via orthology, IEA based on Hif1a (Rno)
- Tbxas1 (thromboxane A synthase 1, platelet): implicated via orthology, IEA based on Tbxas1 (Rno)
- Igf2 (insulin-like growth factor 2): marker via orthology, IEA based on Igf2 (Rno)
- Prcp (prolylcarboxypeptidase (angiotensinase C)): marker via orthology, IEA based on Prcp (Rno)
- Hnmt (histamine N-methyltransferase): implicated via orthology, IEA based on Hnmt (Rno)
- Il1b (interleukin 1 beta): marker via orthology, IEA based on Il1b (Rno)
- Rbfox3 (RNA binding protein, fox-1 homolog (C. elegans) 3): marker via orthology, IEA based on Rbfox3 (Rno)
- Aif1 (allograft inflammatory factor 1): marker via orthology, IEA based on AIF1 (Hsa), Aif1 (Rno)
- Mmp14 (matrix metallopeptidase 14 (membrane-inserted)): marker via orthology, IEA based on Mmp14 (Rno)
- Alox5ap (arachidonate 5-lipoxygenase activating protein): implicated via orthology, IEA based on ALOX5AP (Hsa)
- Hgf (hepatocyte growth factor): implicated via orthology, IEA based on Hgf (Rno)
- Mmp9 (matrix metallopeptidase 9): marker via orthology, IEA based on MMP9 (Hsa)
- Tpcn2 (two pore segment channel 2): marker via orthology, IEA based on Tpcn2 (Rno)
- Tnf (tumor necrosis factor): marker via orthology, IEA based on Tnf (Rno)
- Gzmb (granzyme B): marker via orthology, IEA based on Gzmb (Rno)
- Cxcl10 (C-X-C motif chemokine ligand 10): marker via orthology, IEA based on Cxcl10 (Rno)
- Cyp11b1 (cytochrome P450, family 11, subfamily b, polypeptide 1): marker via orthology, IEA based on Cyp11b1 (Rno)
- Il2 (interleukin 2): marker via orthology, IEA based on Il2 (Rno)
- Il15 (interleukin 15): marker via orthology, IEA based on IL15 (Hsa)
- Scn7a (sodium channel, voltage-gated, type VII, alpha): marker via orthology, IEA based on Scn7a (Rno)
- Pbx1 (pre B cell leukemia homeobox 1): marker via orthology, IEA based on Pbx1 (Rno)
- Meis2 (Meis homeobox 2): marker via orthology, IEA based on Meis2 (Rno)
- Msi1 (musashi RNA-binding protein 1): marker via orthology, IEA based on Msi1 (Rno)
- Adnp (activity-dependent neuroprotective protein): implicated via orthology, IEA based on Adnp (Rno)
- Cacna2d1 (calcium channel, voltage-dependent, alpha2/delta subunit 1): marker via orthology, IEA based on Cacna2d1 (Rno)
- Becn1 (beclin 1, autophagy related): marker via orthology, IEA based on Becn1 (Rno)
- Adipoq (adiponectin, C1Q and collagen domain containing): implicated via orthology, IEA based on Adipoq (Rno)
- Mmp8 (matrix metallopeptidase 8): marker via orthology, IEA based on Mmp8 (Rno)
- Adk (adenosine kinase): implicated via orthology, IEA based on Adk (Rno)
- Ctsb (cathepsin B): marker via orthology, IEA based on Ctsb (Rno)
- Parg (poly (ADP-ribose) glycohydrolase): implicated via orthology, IEA based on Parg (Rno)
- H2-Aa (histocompatibility 2, class II antigen A, alpha): implicated via orthology, IEA based on HLA-DQA1 (Hsa)
- Atp2b2 (ATPase, Ca++ transporting, plasma membrane 2): marker via orthology, IEA based on Atp2b2 (Rno)
- Cfh (complement component factor h): implicated via orthology, IEA based on CFH (Hsa)

Further genes annotated to more specific terms (224):
Gch1, Mtor, Brinp3, Ephb2, Abcc8, Mir145a, Anxa1, Shh, Map2, Il6, H2-Q10, Hmox1, Smo, Apoa5, Itga9, Ak1, Mapt, Calca, Fadd, Bnip3, Ang, Bad, H2-Eb1, Kalrn, Gdnf,
Casp9, Apob, Lipg, Ireb2, Ang2, H2-D1, Slc12a2, Epo, Rpl28, Th, Casp6, Hp, Cbs, Nqo1, Slc6a1, Creb1, H2-M3, Il13, H2-M10.1, Ndufa13, Agxt2, Ncam1, Ace, Pdx1, Tomm40,
Ephx2, Tlr2, Hdac9, Lta, Tyms, Alb, Prkcg, Csf3, Hdac5, Dnmt3a, Gapdhrt, Bdnf, Mir210, Apoe, Apaf1, Agt, Myrf, Mir494, Cd86, Hamp, Grin2b, Park7, H2-Q7, Crp, Ang3,
Ogg1, Ace2, H19, Pawr, Trem1, F2, Il5, Grin1, H2-Q8, Crh, Nos2, Slc1a2, H2-L, Mt3, Hvcn1, Tnfrsf11b, Ager, Epcam, Slc9a1, Folh1, Sirt1, Dicer1, Npy, Hspa4, Gsn,
C1qtnf6, Pdgfrb, Camk2a, H2-Q1, Grpel1, Htra1, Gap43, Vegfa, Mtr, Arc, Cxcr3, Pon2, Hamp2, H2-Q4, Bcl2, H2-M10.4, G6pd2, Cldn5, Egr1, Ntrk2, Tnfrsf1a, Cyp2e1, F7, Adora1, Ang6,
Grin3b, Nod2, Ang5, Casp3, Bhmt, Sos1, Serpinf1, Gapdhrt2, H2-M2, Ifnb1, Nampt, Pros1, Thbd, Grin2a, Rgma, Tgfb1, Irf4, H2-T23, Pdgfra, Bcan, Htra2, Il1rn, Xrcc1, Rbp4, Parp1,
Mapk3, Epn1, Ptprz1, Upp1, Glul, Nfkbia, Ghsr, Gpx3, Serpine1, Il18, Serping1, Nae1, Nox1, Cartpt, Mthfr, Ang4, Polb, H2-K1, Aqp4, Ghrl, Ptgis, Eif2s1, Bnip3l, Grin3a, Slc2a1,
App, Dynll1, Itgam, Elane, C3, Mapk1, F5, Ngf, Vim, Nfe2l2, S100b, Ercc6, Notch3, Nrg1, H2-Q6, Crtc1, Mag, Lig3, Has2, Ngfr, F12, Phactr1, Aifm1, Gapdh, Map3k5,
Pla2g7, A2m, G6pdx, Fgf2, Gsk3b, H2-Q2, Kcnn4, Snap91, Pon1, Il4, H2-M10.2, Bax, Ap2b1, Sod1, Nr1h3, Runx1, Hdac4, Tlr4, Egr4, Ltc4s, Egr2, Plat, H2-Eb2, Hnf1a
